GO term: NAD+ biosynthetic process via the salvage pathway
Species: Xenopus tropicalis
Database: Gene Ontology annotations
Description: The chemical reactions and pathways resulting in the formation of nicotinamide-adenine dinucleotide (NAD+) from vitamin B3 derivatives (including nicotinic acid (NA) and nicotinamide (NAM)), beta-nicotinamide D-ribonucleotide (NMN), nicotinamide riboside (NR) or nicotinate riboside (NAR), without de novo synthesis.
Identifier: GO:0034355
Synonyms: NAD biosynthetic process via the salvage pathway; NAD salvage; NAD salvage pathway
Parent terms: is a NAD+ biosynthetic process; is a pyridine nucleotide salvage; is a purine nucleotide salvage
Aspect: biological process
Evidence codes: IBA biological aspect of ancestor

Genes annotated directly (2):
- pnp (purine nucleoside phosphorylase): involved in, IBA
- nmnat2 (nicotinamide nucleotide adenylyltransferase 2): involved in, IBA
